Relations of Saccharomyces cerevisiae SRC1 in curated interaction databases, through Pathway Commons

SRC1 interacts with BUB1 (IntAct) [PMID 16554755]; CCR4 (BioGRID) [PMID 29158339]; CUL3 (IntAct) [PMID 16554755]; ISM1 (IntAct) [PMID 16554755]; MLC1 (IntAct/BioGRID) [PMID 16554755]; NRD1 (BioGRID) [PMID 22028667]; PEX13 (IntAct) [PMID 19841731]; RAD53 (BioGRID) [PMID 17130285]; SND1 (IntAct) [PMID 16554755]; SSA1 (IntAct) [PMID 19536198]; SSA2 (IntAct) [PMID 19536198].